Hydrocephalus (part 2 of 2)
Homo sapiens, Human Phenotype Ontology gene annotations

Hydrocephalus is an active distension of the ventricular system of the brain resulting from inadequate passage of CSF from its point of production within the cerebral ventricles to its point of absorption into the systemic circulation.

Identifier: HP:0000238
Synonyms: Hydrocephaly; Nonsyndromal hydrocephalus; Too much cerebrospinal fluid in the brain
Parent terms: is a Abnormal cerebral ventricle morphology; is a Abnormal cerebrospinal fluid morphology
Child terms with annotated genes: Communicating hydrocephalus (24); Normal pressure hydrocephalus (6); Severe hydrocephalus (1); Noncommunicating hydrocephalus (8)

Genes with this phenotype in their diseases, continued:
- HBA2: Hemoglobin Bart's fetalis syndrome (ORPHA:163596, frequent)
- TOGARAM1 (TOG array regulator of axonemal microtubules 1): Isolated Joubert syndrome (ORPHA:475, occasional)
- NOTCH1 (notch receptor 1): Adams-Oliver syndrome (ORPHA:974, frequent)
- CEP290: Meckel syndrome (ORPHA:564, occasional); Meckel syndrome 4 (OMIM:611134, occasional); Joubert syndrome with oculorenal defect (ORPHA:2318, occasional)
- TGFBR2: Loeys-Dietz syndrome 2 (OMIM:610168, 3/13)
- TMEM231: Meckel syndrome (ORPHA:564, occasional); Joubert syndrome with oculorenal defect (ORPHA:2318, occasional)
- CST3: autosomal dominant adult-onset leukodystrophy without amyloid angiopathy (OMIM:621214, 1/1)
- IARS2: cataract-growth hormone deficiency-sensory neuropathy-sensorineural hearing loss-skeletal dysplasia syndrome (OMIM:616007, 1/1)
- RPGRIP1L: Joubert syndrome with renal defect (ORPHA:220497, occasional); Meckel syndrome (ORPHA:564, occasional); Joubert syndrome with hepatic defect (ORPHA:1454, occasional)
- FAM111A: osteocraniostenosis (OMIM:602361, 2/5)
- UBE2T: Fanconi anemia (ORPHA:84, occasional)
- PTEN: Proteus-like syndrome (ORPHA:2969, frequent); Lhermitte-Duclos disease (ORPHA:65285, very frequent)
- GLI2: Midline interhemispheric variant of holoprosencephaly (ORPHA:93926, occasional); Lobar holoprosencephaly (ORPHA:93924, occasional); Alobar holoprosencephaly (ORPHA:93925, occasional); 2 more
- B9D1: Isolated Joubert syndrome (ORPHA:475, occasional); Meckel syndrome (ORPHA:564, occasional)
- B4GALT1: B4GALT1-CDG (ORPHA:79332, occasional); B4GALT1-congenital disorder of glycosylation (OMIM:607091, 1/1)
- CSF1R: brain abnormalities, neurodegeneration, and dysosteosclerosis (OMIM:618476, 2/4)
- FBN1: progeroid and marfanoid aspect-lipodystrophy syndrome (OMIM:616914, 1/1)
- ZIC4: Isolated Dandy-Walker malformation (ORPHA:217, very frequent)
- DNAI1: Primary ciliary dyskinesia (ORPHA:244, very rare)
- B9D2: Isolated Joubert syndrome (ORPHA:475, occasional); Meckel syndrome (ORPHA:564, occasional)
- B4GAT1: muscular dystrophy-dystroglycanopathy (congenital with brain and eye anomalies), type A13 (OMIM:615287); Walker-Warburg syndrome (ORPHA:899, very frequent)
- TRAF7: Meningioma (ORPHA:2495, occasional)
- CDC40: pontocerebellar hypoplasia, type 15 (OMIM:619302, 1/8)
- CC2D2A: Meckel syndrome (ORPHA:564, occasional); COACH Syndrome 2 (OMIM:619111, 1/1); Joubert syndrome with oculorenal defect (ORPHA:2318, occasional); 2 more
- DAG1: Walker-Warburg syndrome (ORPHA:899, very frequent); muscular dystrophy-dystroglycanopathy (congenital with brain and eye anomalies), type A9 (OMIM:616538)
- ZIC3: VACTERL association, X-linked, with or without hydrocephalus (OMIM:314390); heterotaxy, visceral, 1, X-linked (OMIM:306955, 2/13)
- ZNHIT3: PEHO syndrome (ORPHA:2836, frequent)
- DNAL1: Primary ciliary dyskinesia (ORPHA:244, very rare)
- KDM6A: Kabuki syndrome 1 (OMIM:147920, 1/7); Kabuki syndrome (ORPHA:2322, frequent)
- CILK1: Cranioectodermal dysplasia 6 (OMIM:621337, 3/3); endocrine-cerebro-osteodysplasia syndrome (OMIM:612651, 2/6)
- ODAD4: Primary ciliary dyskinesia (ORPHA:244, very rare)
- ALG13: developmental and epileptic encephalopathy, 36 (OMIM:300884, 1/1)
- CFAP298 (cilia and flagella associated protein 298): Primary ciliary dyskinesia (ORPHA:244, very rare)
- TP53: Papilloma of choroid plexus (ORPHA:2807, very frequent); choroid plexus papilloma (OMIM:260500)
- TCTN1: Isolated Joubert syndrome (ORPHA:475, occasional); Meckel syndrome (ORPHA:564, occasional)
- MKS1: Joubert syndrome with ocular anomaly (ORPHA:220493, occasional); Isolated Joubert syndrome (ORPHA:475, occasional); Meckel syndrome, type 1 (OMIM:249000); 1 more
- NF2: Full NF2-related schwannomatosis (ORPHA:637, occasional); Meningioma (ORPHA:2495, occasional)
- RSPH1 (radial spoke head component 1): Primary ciliary dyskinesia (ORPHA:244, very rare)
- CRPPA: Muscle-eye-brain disease (ORPHA:588, very frequent); Walker-Warburg syndrome (ORPHA:899, very frequent); muscular dystrophy-dystroglycanopathy (congenital with brain and eye anomalies), type A, 7 (OMIM:614643, 6/6)
- IDS: mucopolysaccharidosis type 2 (OMIM:309900)
- B3GALT6 (beta-1,3-galactosyltransferase 6): B3GALT6-related spondylodysplastic Ehlers-Danlos syndrome (ORPHA:536467, frequent)
- CFAP300: Primary ciliary dyskinesia (ORPHA:244, very rare)
- FRAS1: Fraser syndrome 1 (OMIM:219000)
- EOGT (EGF domain specific O-linked N-acetylglucosamine transferase): Adams-Oliver syndrome (ORPHA:974, frequent)
- SMARCB1: Meningioma (ORPHA:2495, occasional); Atypical teratoid rhabdoid tumor (ORPHA:99966, frequent)
- POLR3A: Wiedemann-Rautenstrauch syndrome (OMIM:264090); Wiedemann-Rautenstrauch syndrome (ORPHA:3455, frequent)
- BAP1: Meningioma (ORPHA:2495, occasional)
- DNAAF11: Primary ciliary dyskinesia (ORPHA:244, very rare)
- PAK2: Knobloch syndrome (ORPHA:1571, frequent)
- RAD51: Fanconi anemia complementation group R (OMIM:617244, 1/1); Fanconi anemia (ORPHA:84, occasional)
- MNX1: Currarino syndrome (ORPHA:1552, occasional)
- MBTPS2: BRESEK syndrome (ORPHA:85284, very frequent)
- DENND5A: developmental and epileptic encephalopathy, 49 (OMIM:617281, 1/3)
- POMT2: Muscle-eye-brain disease (ORPHA:588, very frequent); muscular dystrophy-dystroglycanopathy (congenital with brain and eye anomalies), type A1 (OMIM:236670, 1/2); Walker-Warburg syndrome (ORPHA:899, very frequent); 2 more
- PYCR1: autosomal recessive cutis laxa type 2B (OMIM:612940, 2/4)
- SHH: Midline interhemispheric variant of holoprosencephaly (ORPHA:93926, occasional); Lobar holoprosencephaly (ORPHA:93924, occasional); Alobar holoprosencephaly (ORPHA:93925, occasional); 1 more
- VANGL2: neural tube defects, susceptibility to (OMIM:182940)
- SIK3: spondyloepimetaphyseal dysplasia, Krakow type (OMIM:618162, 1/2)
- RBPJ: Adams-Oliver syndrome (ORPHA:974, frequent)
- DNAI2: Primary ciliary dyskinesia (ORPHA:244, very rare)
- TBX4: Tetraamelia-multiple malformations syndrome (ORPHA:3301, very frequent)
- WASHC5: 3C syndrome (ORPHA:7, frequent); Ritscher-Schinzel syndrome 1 (OMIM:220210)
- CBY1: Isolated Joubert syndrome (ORPHA:475, occasional)
- TMTC3: Cobblestone lissencephaly without muscular or ocular involvement (ORPHA:352682, frequent)
- NRAS: Large/giant congenital melanocytic nevus (ORPHA:626, occasional); Neurocutaneous Melanosis (OMIM:249400, occasional)
- FGF8: Midline interhemispheric variant of holoprosencephaly (ORPHA:93926, occasional); Lobar holoprosencephaly (ORPHA:93924, occasional); Alobar holoprosencephaly (ORPHA:93925, occasional); 1 more
- ODAD2: Primary ciliary dyskinesia (ORPHA:244, very rare)
- FANCD2: Fanconi anemia complementation group D2 (OMIM:227646, 4/29); Fanconi anemia (ORPHA:84, occasional)
- ODAD3: Primary ciliary dyskinesia (ORPHA:244, very rare)
- HYLS1 (HYLS1 centriolar and ciliogenesis associated): Isolated Joubert syndrome (ORPHA:475, occasional); Hydrolethalus (ORPHA:2189, very frequent)
- VPS35L (VPS35 endosomal protein sorting factor like): 3C syndrome (ORPHA:7, frequent)
- RREB1: 22q11.2 deletion syndrome (ORPHA:567, occasional)
- CCNO: Primary ciliary dyskinesia (ORPHA:244, very rare)
- PIBF1: Isolated Joubert syndrome (ORPHA:475, occasional)
- PDE6D: Isolated Joubert syndrome (ORPHA:475, occasional)
- CASP2: intellectual developmental disorder, autosomal recessive 80, with variant lissencephaly (OMIM:620653, 1/3)
- VANGL1: familial caudal dysgenesis (OMIM:600145, 1/4); neural tube defects, susceptibility to (OMIM:182940)
- SOX2: Anophthalmia/microphthalmia-esophageal atresia syndrome (ORPHA:77298, occasional)
- OGDH: Oxoglutaric aciduria (ORPHA:31, frequent)
- CHST3: Larsen-like syndrome, B3GAT3 type (OMIM:245600)
- NME8: Primary ciliary dyskinesia (ORPHA:244, very rare)
- DNAAF1: Primary ciliary dyskinesia (ORPHA:244, very rare)
- ARVCF: 22q11.2 deletion syndrome (ORPHA:567, occasional)
- DPYSL5: 3C syndrome (ORPHA:7, frequent)
- MCIDAS: Primary ciliary dyskinesia (ORPHA:244, very rare)
- PPP2R5D (protein phosphatase 2 regulatory subunit B'delta): Houge-Janssens syndrome 1 (OMIM:616355, 2/15)
- FGFR1: Lobar holoprosencephaly (ORPHA:93924, occasional); Pfeiffer syndrome (OMIM:101600); encephalocraniocutaneous lipomatosis (OMIM:613001); 1 more
- DRC1 (dynein regulatory complex subunit 1): Primary ciliary dyskinesia (ORPHA:244, very rare)
- NSD2 (nuclear receptor binding SET domain protein 2): Wolf-Hirschhorn syndrome (OMIM:194190, occasional)
- TBX15: pelviscapular dysplasia (OMIM:260660)
- TOE1: pontocerebellar hypoplasia type 7 (OMIM:614969, 1/12)
- HES7 (hes family bHLH transcription factor 7): spondylocostal dysostosis 4, autosomal recessive (OMIM:613686, 1/1)
- TERT: Meningioma (ORPHA:2495, occasional)
- FKRP: Muscle-eye-brain disease (ORPHA:588, very frequent); muscular dystrophy-dystroglycanopathy (congenital with brain and eye anomalies), type A1 (OMIM:236670, 1/2); Walker-Warburg syndrome (ORPHA:899, very frequent); 2 more
- UNC45A: osteootohepatoenteric syndrome (OMIM:619377, 1/4)
- CPLX1 (complexin 1): Wolf-Hirschhorn syndrome (OMIM:194190, occasional)
- CENPF: Stromme syndrome (OMIM:243605)
- P4HB: Cole-Carpenter syndrome 1 (OMIM:112240)
- DRC2: Primary ciliary dyskinesia (ORPHA:244, very rare)
- LMBR1: Laurin-Sandrow syndrome (ORPHA:2378, occasional)
- LETM1: Wolf-Hirschhorn syndrome (OMIM:194190, occasional)
- POLR1A: acrofacial dysostosis Cincinnati type (OMIM:616462, 1/1)
- STAG2: Alobar holoprosencephaly (ORPHA:93925, occasional); Semilobar holoprosencephaly (ORPHA:220386, occasional)
- GNAQ: Sturge-Weber syndrome (ORPHA:3205, occasional)
- PRKAR1A (protein kinase cAMP-dependent type I regulatory subunit alpha): Acrodysostosis 1 with or without hormone resistance (OMIM:101800)
- ALDH7A1: pyridoxine-dependent epilepsy caused by ALDH7A1 mutant (OMIM:266100, 2/5)
- ZMYND10 (zinc finger MYND-type containing 10): Primary ciliary dyskinesia (ORPHA:244, very rare)
- DHCR24: desmosterolosis (OMIM:602398); Desmosterolosis (ORPHA:35107, occasional)
- DCC: gaze palsy, familial horizontal, with progressive scoliosis, 2 (OMIM:617542, 1/4)
- ARMC9: Isolated Joubert syndrome (ORPHA:475, occasional)
- FANCC: Fanconi anemia (ORPHA:84, occasional)
- FAM20C: lethal osteosclerotic bone dysplasia (OMIM:259775, occasional)
- TCIRG1: Autosomal recessive malignant osteopetrosis (ORPHA:667, very frequent); autosomal recessive osteopetrosis 1 (OMIM:259700, 1/5)
- FANCI: Fanconi anemia (ORPHA:84, occasional)
- IDUA: Hurler syndrome (OMIM:607014); Hurler syndrome (ORPHA:93473, frequent)
- BRAF: Craniopharyngioma (ORPHA:54595, occasional); Large/giant congenital melanocytic nevus (ORPHA:626, occasional); cardiofaciocutaneous syndrome 1 (OMIM:115150); 1 more
- ZBTB20: Intellectual disability-cataracts-calcified pinnae-myopathy syndrome (ORPHA:3042, very frequent)
- SMO: congenital hypothalamic hamartoma syndrome (OMIM:241800); Meningioma (ORPHA:2495, occasional)
- ERCC4: Fanconi anemia (ORPHA:84, occasional); Xeroderma pigmentosum-Cockayne syndrome complex (ORPHA:220295, very frequent)
- VSX1: craniofacial anomalies and anterior segment dysgenesis syndrome (OMIM:614195, 1/3)
- B3GAT3 (beta-1,3-glucuronyltransferase 3): Larsen-like syndrome, B3GAT3 type (OMIM:245600)
- RECQL4: Baller-Gerold syndrome (OMIM:218600, 1/6)
- FLVCR1: neurodevelopmental disorder with microcephaly, absent speech, and hypotonia (OMIM:621060, 1/1)
- ARL3: Isolated Joubert syndrome (ORPHA:475, occasional)
- MMACHC: Methylmalonic acidemia with homocystinuria, type cblC (ORPHA:79282, very rare); methylmalonic aciduria and homocystinuria type cblC (OMIM:277400)
- CSPP1: Isolated Joubert syndrome (ORPHA:475, occasional); Meckel syndrome (ORPHA:564, occasional)
- IFT43: short-rib thoracic dysplasia 18 with polydactyly (OMIM:617866, 1/2)
- NODAL: Midline interhemispheric variant of holoprosencephaly (ORPHA:93926, occasional); Lobar holoprosencephaly (ORPHA:93924, occasional); Alobar holoprosencephaly (ORPHA:93925, occasional); 1 more
- FGFR2: Beare-Stevenson cutis gyrata syndrome (OMIM:123790, 1/1); Apert syndrome (OMIM:101200, 5/36); Crouzon syndrome (OMIM:123500, 1/8); 6 more
- SKI: Shprintzen-Goldberg syndrome (OMIM:182212, 13/37)
- SPOUT1: neurodevelopmental disorder with poor growth, seizures, and brain abnormalities (OMIM:621154, 1/1)
- CYP26C1: Focal facial dermal dysplasia type IV (ORPHA:398189, frequent)
- MTHFR: Homocystinuria due to methylene tetrahydrofolate reductase deficiency (ORPHA:395, very rare)
- PIK3R2: Megalencephaly-polymicrogyria-postaxial polydactyly-hydrocephalus syndrome (ORPHA:83473, very frequent); megalencephaly-polymicrogyria-polydactyly-hydrocephalus syndrome 1 (OMIM:603387, 13/13)
- TSC2: Lymphangioleiomyomatosis (ORPHA:538, occasional)
- YWHAZ: Popov-Chang syndrome (OMIM:618428, 1/1)
- KMT2D: Kabuki syndrome 1 (OMIM:147920, 1/7); Kabuki syndrome (ORPHA:2322, frequent)
- FLNA: Otopalatodigital syndrome type 2 (ORPHA:90652, frequent); otopalatodigital syndrome type 2 (OMIM:304120)
- POMGNT1: Muscle-eye-brain disease (ORPHA:588, very frequent); Walker-Warburg syndrome (ORPHA:899, very frequent); Congenital muscular dystrophy with cerebellar involvement (ORPHA:370959, frequent); 1 more
- FANCB: Fanconi anemia complementation group B (OMIM:300514, 2/6); Fanconi anemia (ORPHA:84, occasional); VACTERL with hydrocephalus (ORPHA:3412, very frequent)
- FANCE: Fanconi anemia (ORPHA:84, occasional)
- FAAP100: Fanconi anemia complementation group X (OMIM:621258, 3/4); Fanconi anemia (ORPHA:84, occasional)
- FANCM: Fanconi anemia (ORPHA:84, occasional)
- B3GALNT2: Muscle-eye-brain disease (ORPHA:588, very frequent); muscular dystrophy-dystroglycanopathy (congenital with brain and eye anomalies), type a, 11 (OMIM:615181, 4/7); Walker-Warburg syndrome (ORPHA:899, very frequent)
- RAC3 (Rac family small GTPase 3): neurodevelopmental disorder with structural brain anomalies and dysmorphic facies (OMIM:618577, 1/5)
- PDGFB: Meningioma (ORPHA:2495, occasional)
- SNX10: Autosomal recessive malignant osteopetrosis (ORPHA:667, very frequent)
- GALC (galactosylceramidase): Infantile Krabbe disease (ORPHA:206436, occasional); Krabbe disease (OMIM:245200)
- TSC1: Lymphangioleiomyomatosis (ORPHA:538, occasional)
- KDM2B: neurodevelopmental disorder with congenital cardiac defects and variable renal and ocular abnormalities (OMIM:621474, 1/4)
- KIAA0586: Isolated Joubert syndrome (ORPHA:475, occasional); short-rib thoracic dysplasia 14 with polydactyly (OMIM:616546, 2/8)
- NPHP1: Joubert syndrome with renal defect (ORPHA:220497, occasional)
- GAS2L2: Primary ciliary dyskinesia (ORPHA:244, very rare)
- ESAM (endothelial cell adhesion molecule): neurodevelopmental disorder with intracranial hemorrhage, seizures, and spasticity (OMIM:620371, 10/12)
- AHI1: Joubert syndrome with ocular anomaly (ORPHA:220493, occasional); Isolated Joubert syndrome (ORPHA:475, occasional)
- POMT1: Muscle-eye-brain disease (ORPHA:588, very frequent); muscular dystrophy-dystroglycanopathy (congenital with brain and eye anomalies), type A1 (OMIM:236670, 1/2); Walker-Warburg syndrome (ORPHA:899, very frequent); 2 more
- DNAAF3 (dynein axonemal assembly factor 3): Primary ciliary dyskinesia (ORPHA:244, very rare)
- PLG: Hypoplasminogenemia (ORPHA:722, occasional); hypoplasminogenemia (OMIM:217090, 2/2)
- FGFR3: Muenke syndrome (ORPHA:53271, occasional); Thanatophoric dysplasia type 1 (ORPHA:1860, occasional); severe achondroplasia-developmental delay-acanthosis nigricans syndrome (OMIM:616482, 3/4); 6 more
- TMEM222: neurodevelopmental disorder with motor and speech delay and behavioral abnormalities (OMIM:619470, 2/17)
- GP1BB: 22q11.2 deletion syndrome (ORPHA:567, occasional)
- TAF2 (TATA-box binding protein associated factor 2): microcephaly-thin corpus callosum-intellectual disability syndrome (OMIM:615599, 1/4); Microcephaly-thin corpus callosum-intellectual disability syndrome (ORPHA:397951, occasional)
- PALB2: Fanconi anemia (ORPHA:84, occasional)
- GCDH: glutaryl-CoA dehydrogenase deficiency (OMIM:231670, 9/59)
- AMER1: osteopathia striata with cranial sclerosis (OMIM:300373)
- MTM1: X-linked myotubular myopathy (OMIM:310400)
- COL18A1: Knobloch syndrome (ORPHA:1571, frequent)
- MAP2K2: cardiofaciocutaneous syndrome 1 (OMIM:115150); Cardiofaciocutaneous syndrome (ORPHA:1340, occasional)
- ARHGAP31: Adams-Oliver syndrome (ORPHA:974, frequent)
- ERCC5: Xeroderma pigmentosum-Cockayne syndrome complex (ORPHA:220295, very frequent)
- CEP41: Joubert syndrome with ocular anomaly (ORPHA:220493, occasional); Isolated Joubert syndrome (ORPHA:475, occasional)
- HSPG2: Dyssegmental dysplasia, Silverman-Handmaker type (ORPHA:1865, occasional)
- NEK10: Primary ciliary dyskinesia (ORPHA:244, very rare)
- DNAJB13: Primary ciliary dyskinesia (ORPHA:244, very rare)
- PORCN: focal dermal hypoplasia (OMIM:305600)
- RNASEH2A: Aicardi-Goutieres syndrome 4 (OMIM:610333)
- PTCH1 (patched 1): Midline interhemispheric variant of holoprosencephaly (ORPHA:93926, occasional); Lobar holoprosencephaly (ORPHA:93924, occasional); Alobar holoprosencephaly (ORPHA:93925, occasional); 5 more
- SHOC2: Noonan syndrome-like disorder with loose anagen hair (ORPHA:2701, frequent)
- VAC14: Yunis-Varon syndrome (ORPHA:3472, occasional)
- WHCR: Wolf-Hirschhorn syndrome (OMIM:194190, occasional)
- CTBP1: Wolf-Hirschhorn syndrome (OMIM:194190, occasional)
- ZIC1: Isolated Dandy-Walker malformation (ORPHA:217, very frequent)
- BRWD1: Primary ciliary dyskinesia (ORPHA:244, very rare)
- TBXT: neural tube defects, susceptibility to (OMIM:182940)
- KIF7: Hydrolethalus (ORPHA:2189, very frequent); hydrolethalus syndrome 2 (OMIM:614120, 2/4)
- DNAH1: Primary ciliary dyskinesia (ORPHA:244, very rare)
- ZFPM2: diaphragmatic hernia 3 (OMIM:610187, 1/1)
- RNF125: Tenorio syndrome (OMIM:616260, 1/4)
- KIF26A (kinesin family member 26A): cortical dysplasia, complex, with other brain malformations 11 (OMIM:620156, 1/4)
- PSAP: Infantile Krabbe disease (ORPHA:206436, occasional)
- NOTCH2: acroosteolysis dominant type (OMIM:102500); Hajdu-Cheney syndrome (ORPHA:955, occasional)
- DPH2: Craniofacial dysplasia-short stature-ectodermal anomalies-intellectual disability syndrome (ORPHA:459061, frequent)
- TMEM237: Joubert syndrome with renal defect (ORPHA:220497, occasional); Isolated Joubert syndrome (ORPHA:475, occasional); Meckel syndrome (ORPHA:564, occasional); 2 more
- WDR81: hydrocephalus, congenital, 3, with brain anomalies (OMIM:617967, 4/5)

Genes in whose patients this phenotype was looked for and not seen (7):
- ANKH (ANKH inorganic pyrophosphate transport regulator): craniometaphyseal dysplasia, autosomal dominant (OMIM:123000, 0/2)
- CTNNA2 (catenin alpha 2): cortical dysplasia, complex, with other brain malformations 9 (OMIM:618174, 0/5)
- MYCN (MYCN proto-oncogene, bHLH transcription factor): Megalencephaly-Polydactyly Syndrome (OMIM:620748, 0/3)
- OTX2 (orthodenticle homeobox 2): syndromic microphthalmia type 5 (OMIM:610125, 0/2)
- PPIL1 (peptidylprolyl isomerase like 1): pontocerebellar hypoplasia, type 14 (OMIM:619301, 0/8)
- SETD2 (SET domain containing 2, histone lysine methyltransferase): autosomal dominant intellectual developmental disorder 70 (OMIM:620157, 0/3); Rabin-Pappas syndrome (OMIM:620155, 0/12)
- TBC1D7 (TBC1 domain family member 7): macrocephaly/megalencephaly syndrome, autosomal recessive (OMIM:248000, 0/2)

Further genes annotated to more specific terms (25):
HERC1 DLG5 UHRF1 ZBTB24 DNMT3B RNU4-2 KDM4B TRIM71 CDC42BPB TRPV6 TRNT1 SMARCC1 IFNG MAN2B1 ERCC6 SCN4A SPIN4 HELLS TUBB3 CRTAP CFAP43 ERCC8 BICRA SLC2A1 CDCA7
